Organism: Rattus norvegicus
Source: Rat Genome Database disease ontology annotations
Evidence codes: ISO sequence orthology

Genes annotated directly (2):
- Zmynd11 (zinc finger, MYND-type containing 11): ISO from ClinVar
- Sdha (succinate dehydrogenase complex flavoprotein subunit A): ISO from OMIM; ISO from ClinVar PMID:10721988

Disease: pheochromocytoma/paraganglioma syndrome 5
A paraganglioma characterized by the development of neuroendocrine tumors, usually in adulthood that has material_basis_in heterozygous mutation in the SDHA gene on chromosome 5p15.
Identifier: DOID:0061220
Synonyms: Paragangliomas 5; PGL5; PPGL5
Parent terms: is a Hereditary Paraganglioma-Pheochromocytoma Syndromes
